# Polymorphonuclear myeloid-derived suppressor cell, Bone marrow

Organism: Homo sapiens
Source: CellMarker 2.0
Tissue: Bone marrow
Condition: normal

Marker genes (3):
- FUT4 (fucosyltransferase 4): reported as CD15; review (PMID 31404149)
- CD33 (CD33 molecule): review (PMID 31404149)
- ITGAM (integrin subunit alpha M): review (PMID 31404149)

Papers: Long Non-coding RNAs: Regulators of the Activity of Myeloid-Derived Suppressor Cells. Frontiers in immunology 2019 (PMID 31404149)
